Gene set: PMC10561294__F7
Species: Homo sapiens
Database: Harmonizome dataset PFOCR Pathway Figure Associations 2024
Description: Construction of PPI networks (Pathway Figure Optical Character Recognition, )
Study: PMC10561294
Link: https://pfocr.wikipathways.org/figures/PMC10561294__F7.html
Set type: pathway
Association: protein-pathway associations extracted from figures in published literature
Measurement: association by literature curation

Genes (7):
- CCL20 (C-C motif chemokine ligand 20)
- CXCL3 (C-X-C motif chemokine ligand 3)
- TNF (tumor necrosis factor)
- CXCL2 (C-X-C motif chemokine ligand 2)
- MMP3 (matrix metallopeptidase 3)
- CSF3 (colony stimulating factor 3)
- BCL2A1 (BCL2 related protein A1)
